Set: status epilepticus
Species: Homo sapiens
Database: Harmonizome dataset HPO Gene-Disease Associations
Link: http://compbio.charite.de/hpoweb/showterm?id=HP:0002133
Set type: phenotype
Association: gene-phenotype associations by mapping disease genes to disease phenotypes
Measurement: association by data aggregation

Genes (23):
- POLG (DNA polymerase gamma, catalytic subunit)
- SLC13A5 (solute carrier family 13 member 5)
- SCN1A (sodium voltage-gated channel alpha subunit 1)
- QARS
- GABRA1 (gamma-aminobutyric acid type A receptor subunit alpha1)
- FH (fumarate hydratase)
- SCN2A (sodium voltage-gated channel alpha subunit 2)
- ALDH5A1 (aldehyde dehydrogenase 5 family member A1)
- CHD2 (chromodomain helicase DNA binding protein 2)
- FIG4 (FIG4 phosphoinositide 5-phosphatase)
- PDSS2 (decaprenyl diphosphate synthase subunit 2)
- UPB1 (beta-ureidopropionase 1)
- PRODH (proline dehydrogenase 1)
- PCDH19 (protocadherin 19)
- ALDH7A1 (aldehyde dehydrogenase 7 family member A1)
- TWNK (twinkle mtDNA helicase)
- ST3GAL5 (ST3 beta-galactoside alpha-2,3-sialyltransferase 5)
- CTSD (cathepsin D)
- KCNT1 (potassium sodium-activated channel subfamily T member 1)
- TBC1D24 (TBC1 domain family member 24)
- COG8 (component of oligomeric golgi complex 8)
- AMACR (alpha-methylacyl-CoA racemase)
- STXBP1 (syntaxin binding protein 1)
